Organism: Rattus norvegicus
Source: Rat Genome Database Pathway Ontology annotations
Evidence codes: IDA direct assay; ISO sequence orthology

Genes annotated directly (13):
- Abcb1a (ATP binding cassette subfamily B member 1A): ISO PMID:21148080
- Cyp1a1 (cytochrome P450, family 1, subfamily a, polypeptide 1): ISO PMID:12971802
- Cyp1a2 (cytochrome P450, family 1, subfamily a, polypeptide 2): ISO PMID:12971802
- Cyp2c6 (cytochrome P450, family 2, subfamily C, polypeptide 6): ISO PMID:12971802
- Cyp2c79 (cytochrome P450, family 2, subfamily c, polypeptide 79): ISO PMID:12971802
- Cyp3a2 (cytochrome P450, family 3, subfamily a, polypeptide 2): IDA PMID:12971802
- Cyp3a23-3a1 (cytochrome P450, family 3, subfamily a, polypeptide 23-polypeptide 1): IDA PMID:12971802
- Sult2a1 (sulfotransferase family 2A member 1): IDA PMID:16099924
- Ugt1a1 (UDP glucuronosyltransferase family 1 member A1): ISO PMID:19250197
- Ugt1a2 (UDP glucuronosyltransferase 1 family, polypeptide A2): ISO PMID:19250197
- Ugt1a8 (UDP glucuronosyltransferase family 1 member A8): ISO PMID:19250197
- Ugt1a9 (UDP glucuronosyltransferase family 1 member A9): ISO PMID:19250197
- Ugt2b7 (UDP glucuronosyltransferase family 2 member B7): ISO PMID:19250197

Genes annotated directly: ISO from SMPDB (8):
Cyp2b3, Cyp3a9, Cyp2d4, Fmo3, Sult1a1, Ugt1a5, Esr1, Fmo1

Pathway: tamoxifen pharmacokinetics pathway
The pathway of processing - absorption, distribution, metabolism or elimination - of tamoxifen - a SERM anti-estrogen drug. Genetic variations can result in changes in the availability of the drug. For instance, variation in CYP2D6, an important enzyme for the production of a primary drug metabolite, impacts on the available concentration of the drug.
Identifier: PW:0000838
Parent terms: is a tamoxifen drug pathway
